Organism: Mus musculus
Source: Gene Ontology annotations
Aspect: biological process
Evidence codes: IEA electronic annotation; IMP mutant phenotype; ISO sequence orthology; ISS sequence or structural similarity

Genes annotated directly (4):
- Ghitm (growth hormone inducible transmembrane protein): involved in, IMP PMID:35715207
- Ccdc51 (coiled-coil domain containing 51): involved in, IEA; ISO
- Abcb8 (ATP-binding cassette, sub-family B member 8): involved in, IEA; ISO
- Letm1 (leucine zipper-EF-hand containing transmembrane protein 1): involved in, ISS; IEA; ISO

GO term: mitochondrial potassium ion transmembrane transport
The process in which a potassium ion is transported across a mitochondrial membrane, into or out of the mitochondrion.
Identifier: GO:0140141
Parent terms: is a potassium ion transmembrane transport
